Cell type: Gamma delta(γδ) T cell, Skin, Melanoma
Species: Homo sapiens
Database: CellMarker 2.0
Cell Ontology: CL:0000798
Papers: Immune checkpoint inhibitors increase T cell immunity during SARS-CoV-2 infection. Science advances 2021 (PMID 34407944)
Tissue: Skin
Condition: Melanoma

Marker genes (2):
- CD3: experiment (PMID 34407944)
- TCRgd: experiment (PMID 34407944)
